Structure: vitelline vein extraembryonic part
Species: Mus musculus
Database: Alliance of Genome Resources curated wild-type expression
Identifier: EMAPA:16379
Parent terms: part of extraembryonic venous system; part of vitelline vein
Child terms with annotated genes: left vitelline vein extraembryonic part (1); right vitelline vein extraembryonic part (1)
Aspect: anatomical structure

Genes expressed here (1):
- Epor (erythropoietin receptor): (TS14, RNA in situ) PMID:15531367

Further genes annotated to more specific terms (1):
- Kdr (kinase insert domain protein receptor)
